MPP7-DLG1-LIN7 complex
Macaca mulatta, Gene Ontology annotations

A heterotrimeric protein complex formed by the association of MMP7, DLG1 and either LIN7A or LIN7C; regulates the stability and localization of DLG1 to cell junctions.

Identifier: GO:0097025
Parent terms: is a plasma membrane protein complex; part of adherens junction
Aspect: cellular component
Evidence codes: IBA biological aspect of ancestor; IEA electronic annotation

Genes annotated directly (5):
- DLG1 (discs large MAGUK scaffold protein 1): part of, IEA
- LIN7A (lin-7 homolog A, crumbs cell polarity complex component): part of, IBA
- LIN7B (lin-7 homolog B, crumbs cell polarity complex component): part of, IBA
- LIN7C (lin-7 homolog C, crumbs cell polarity complex component): part of, IEA
- MPP7 (MAGUK p55 scaffold protein 7): part of, IEA
